GO term: EMC complex
Species: Sus scrofa
Database: Gene Ontology annotations
Description: A transmembrane protein complex located in the endoplasmic reticulum (ER) involved in the insertion of newly synthesized proteins in the membrane of the ER. In S. cerevisiae, it has six members: EMC1, EMC2, AIM27, EMC4, KRE27, and EMC6.
Identifier: GO:0072546
Parent terms: is a membrane protein complex; is a endoplasmic reticulum protein-containing complex; part of endoplasmic reticulum membrane
Aspect: cellular component
Evidence codes: IBA biological aspect of ancestor; IEA electronic annotation

Genes annotated directly (1):
- EMC7 (ER membrane protein complex subunit 7): part of, IBA

Genes annotated directly: part of, IBA; IEA (5):
EMC10 EMC2 EMC3 EMC4 MMGT1

Genes annotated directly: part of, IEA; IBA (4):
- EMC8 (ER membrane protein complex subunit 8)
- EMC9 (ER membrane protein complex subunit 9)
- EMC1 (ER membrane protein complex subunit 1)
- EMC6 (ER membrane protein complex subunit 6)
